# stoichiometry

Organism: Homo sapiens
Source: Harmonizome dataset GeneRIF Biological Term Annotations
Set type: biological term
Association: gene-biological term associations from literature-supported statements describing functions of genes
Measurement: association by literature curation

Genes (99):
- VAV1 (vav guanine nucleotide exchange factor 1)
- APOA2 (apolipoprotein A2)
- GAB1 (GRB2 associated binding protein 1)
- RET (ret proto-oncogene)
- C3 (complement C3)
- CENPU (centromere protein U)
- CDK4 (cyclin dependent kinase 4)
- BAG3 (BAG cochaperone 3)
- YWHAQ (tyrosine 3-monooxygenase/tryptophan 5-monooxygenase activation protein theta)
- CALM1 (calmodulin 1)
- PRPF3 (pre-mRNA processing factor 3)
- GAS6 (growth arrest specific 6)
- IL17F (interleukin 17F)
- SNCG (synuclein gamma)
- SLC6A2 (solute carrier family 6 member 2)
- VTN (vitronectin)
- SNCB (synuclein beta)
- CASP10 (caspase 10)
- GRIN1 (glutamate ionotropic receptor NMDA type subunit 1)
- MET (MET proto-oncogene, receptor tyrosine kinase)
- CARD9 (caspase recruitment domain family member 9)
- TAL1 (TAL bHLH transcription factor 1, erythroid differentiation factor)
- KCNS3 (potassium voltage-gated channel modifier subfamily S member 3)
- LCP2 (lymphocyte cytosolic protein 2)
- HTR3A (5-hydroxytryptamine receptor 3A)
- SERPINE1 (serpin family E member 1)
- PRPF31 (pre-mRNA processing factor 31)
- MBNL1 (muscleblind like splicing regulator 1)
- CFLAR (CASP8 and FADD like apoptosis regulator)
- KCNB1 (potassium voltage-gated channel subfamily B member 1)
- SNCA (synuclein alpha)
- FAS (Fas cell surface death receptor)
- TRAF1 (TNF receptor associated factor 1)
- KCNQ2 (potassium voltage-gated channel subfamily Q member 2)
- AXL (AXL receptor tyrosine kinase)
- ORAI1 (ORAI calcium release-activated calcium modulator 1)
- GCH1 (GTP cyclohydrolase 1)
- LMO2 (LIM domain only 2)
- APOA1 (apolipoprotein A1)
- SLC5A8 (solute carrier family 5 member 8)
- KCTD5 (potassium channel tetramerization domain containing 5)
- CDK2 (cyclin dependent kinase 2)
- MT3 (metallothionein 3)
- APAF1 (apoptotic peptidase activating factor 1)
- STIM1 (stromal interaction molecule 1)
- APP (amyloid beta precursor protein)
- DOT1L (DOT1 like histone lysine methyltransferase)
- TBP (TATA-box binding protein)
- KNL1 (kinetochore scaffold 1)
- AKR1C2 (aldo-keto reductase family 1 member C2)
- CD40 (CD40 molecule)
- CFH (complement factor H)
- NCK1 (NCK adaptor protein 1)
- TLR5 (toll like receptor 5)
- LCK (LCK proto-oncogene, Src family tyrosine kinase)
- STRN3 (striatin 3)
- YWHAZ (tyrosine 3-monooxygenase/tryptophan 5-monooxygenase activation protein zeta)
- CENPQ (centromere protein Q)
- ASIC1 (acid sensing ion channel subunit 1)
- PKD2 (polycystin 2, transient receptor potential cation channel)
- CYP2C9 (cytochrome P450 family 2 subfamily C member 9)
- HSP90AA1 (heat shock protein 90 alpha family class A member 1)
- CNGA3 (cyclic nucleotide gated channel subunit alpha 3)
- LY96 (lymphocyte antigen 96)
- RAF1 (Raf-1 proto-oncogene, serine/threonine kinase)
- KCNA3 (potassium voltage-gated channel subfamily A member 3)
- PPP2CA (protein phosphatase 2 catalytic subunit alpha)
- CASP8 (caspase 8)
- GLRB (glycine receptor beta)
- GLRA1 (glycine receptor alpha 1)
- NHERF1 (NHERF family PDZ scaffold protein 1)
- MBL2 (mannose binding lectin 2)
- MGMT (O-6-methylguanine-DNA methyltransferase)
- HSPB8 (heat shock protein family B (small) member 8)
- PRPF8 (pre-mRNA processing factor 8)
- CDC37 (cell division cycle 37, HSP90 cochaperone)
- DYSF (dysferlin)
- PARP1 (poly(ADP-ribose) polymerase 1)
- KCNQ3 (potassium voltage-gated channel subfamily Q member 3)
- FADD (Fas associated via death domain)
- GRIN2C (glutamate ionotropic receptor NMDA type subunit 2C)
- TRAF2 (TNF receptor associated factor 2)
- SLC4A4 (solute carrier family 4 member 4)
- CD14 (CD14 molecule)
- CNGA1 (cyclic nucleotide gated channel subunit alpha 1)
- HTR3B (5-hydroxytryptamine receptor 3B)
- COMMD1 (copper metabolism domain containing 1)
- SLC8A1 (solute carrier family 8 member A1)
- BDKRB2 (bradykinin receptor B2)
- ITGB3BP (integrin subunit beta 3 binding protein)
- NOS3 (nitric oxide synthase 3)
- CNGB3 (cyclic nucleotide gated channel subunit beta 3)
- ARHGAP22 (Rho GTPase activating protein 22)
- CD74 (CD74 molecule)
- CENPP (centromere protein P)
- BUB1B (BUB1 mitotic checkpoint serine/threonine kinase B)
- CENPO (centromere protein O)
- TRPC1 (transient receptor potential cation channel subfamily C member 1)
- MASP1 (MBL associated serine protease 1)
